Organism: Homo sapiens
Source: Probes & Drugs

Targets (4):
- AKR1A1 (aldo-keto reductase family 1 member A1): biochemical pActivity 8.17
- AKR1B1 (aldo-keto reductase family 1 member B): biochemical pActivity 7.6
- AKR1B10 (aldo-keto reductase family 1 member B10): biochemical pActivity 6.13
- AKR1C21: biochemical pActivity 4.77

Compound: MINALRESTAT
